microRNA set: MYOT
Species: Homo sapiens
Database: miEAA, miRTarBase mature

microRNAs (1):
- hsa-miR-335-5p
